# DNA damage response, signal transduction resulting in transcription

Organism: Mus musculus
Source: Gene Ontology annotations
Aspect: biological process
Evidence codes: IEA electronic annotation; ISO sequence orthology; ISS sequence or structural similarity

A cascade of processes initiated in response to the detection of DNA damage, and resulting in the induction of transcription.

Genes annotated directly (1):
- Mad2l2 (MAD2 mitotic arrest deficient-like 2): involved in, ISS; IEA; ISO

Identifier: GO:0042772
Parent terms: is a signal transduction in response to DNA damage
